Organism: Homo sapiens
Source: miEAA, miRTarBase mature

microRNAs (1):
hsa-miR-26b-5p

microRNA set: GAS2
